Pathway: Porphyrin Metabolism
Species: Mus musculus
Database: SMPDB, Enrichment Map gene sets
Identifier: SMP0000024
Note: members projected from human orthologs

Genes (15):
- Alad (aminolevulinate, delta-, dehydratase)
- Alas1 (aminolevulinic acid synthase 1)
- Blvra (biliverdin reductase A)
- Cox10 (heme A:farnesyltransferase cytochrome c oxidase assembly factor 10)
- Cox15 (cytochrome c oxidase assembly protein 15)
- Cpox (coproporphyrinogen oxidase)
- Fech (ferrochelatase)
- Flvcr2 (feline leukemia virus subgroup C cellular receptor 2)
- Ftmt (ferritin mitochondrial)
- Gusb (glucuronidase, beta)
- Hmbs (hydroxymethylbilane synthase)
- Hmox1 (heme oxygenase 1)
- Ppox (protoporphyrinogen oxidase)
- Urod (uroporphyrinogen decarboxylase)
- Uros (uroporphyrinogen III synthase)
